Organism: Saccharomyces cerevisiae S288C
Source: Alliance of Genome Resources disease annotations
Evidence codes: IEA electronic annotation

Associated genes (18):
- ATP1 (F1F0 ATP synthase subunit alpha): marker via orthology, IEA based on ATP5F1A (Hsa)
- CDC33 (translation initiation factor eIF4E): marker via orthology, IEA based on Eif4e (Rno)
- FRE7 (putative ferric-chelate reductase): implicated via orthology, IEA based on Nox1 (Rno)
- FUS3 (mitogen-activated serine/threonine-protein kinase FUS3): marker via orthology, IEA based on Mapk1 (Rno)
- HMS1 (Hms1p): implicated via orthology, IEA based on SREBF2 (Hsa)
- KSS1 (mitogen-activated serine/threonine-protein kinase KSS1): marker via orthology, IEA based on Mapk1 (Rno)
- MRK1 (putative serine/threonine protein kinase MRK1): implicated via orthology, IEA based on Gsk3b (Rno)
- PHO85 (cyclin-dependent serine/threonine-protein kinase PHO85): marker via orthology, IEA based on Cdk5 (Rno)
- RIM11 (serine/threonine protein kinase RIM11): implicated via orthology, IEA based on Gsk3b (Rno)
- RPS6A (40S ribosomal protein eS6 RPS6A): marker via orthology, IEA based on Rps6 (Rno)
- RPS6B (40S ribosomal protein eS6 RPS6B): marker via orthology, IEA based on Rps6 (Rno)
- SSA1 (Hsp70 family ATPase SSA1): implicated via orthology, IEA based on HSPA1A (Hsa)
- SSA2 (Hsp70 family chaperone SSA2): implicated via orthology, IEA based on HSPA1A (Hsa)
- SSA3 (Hsp70 family ATPase SSA3): implicated via orthology, IEA based on HSPA1A (Hsa)
- SSA4 (Hsp70 family chaperone SSA4): implicated via orthology, IEA based on HSPA1A (Hsa)
- TOR1 (phosphatidylinositol kinase-related protein kinase TOR1): marker via orthology, IEA based on Mtor (Rno)
- TOR2 (phosphatidylinositol kinase-related protein kinase TOR2): marker via orthology, IEA based on Mtor (Rno)
- TYE7 (Tye7p): implicated via orthology, IEA based on SREBF2 (Hsa)

Further genes annotated to more specific terms (1):
- NMA111 (Nma111p)

Disease: vascular dementia
A dementia that involves impairments in cognitive function caused by problems in blood vessels that feed the brain.
Identifier: DOID:8725
Synonyms: acute onset vascular dementia; Arteriosclerotic Dementia; arteriosclerotic dementias; Binswanger's Disease; Binswanger's Encephalopathy; Binswanger Disease
Parent terms: is a dementia; is a intracranial arteriosclerosis; is a cerebrovascular disease; is a Leukoencephalopathies
Child terms with annotated genes: CADASIL (1)
